# Endothelial cell, Vein

Organism: Mus musculus
Source: CellMarker 2.0
Tissue: Vein
Condition: normal

Marker genes (16):
- Ackr3 (atypical chemokine receptor 3): experiment (PMID 34133923)
- Ca4 (carbonic anhydrase 4): experiment (PMID 32059779)
- Cldn5 (claudin 5): experiment (PMID 33692491)
- Dab2 (disabled 2, mitogen-responsive phosphoprotein): experiment (PMID 35021856)
- Efnb2 (ephrin B2): experiment (PMID 35085231)
- Ephb4 (Eph receptor B4): experiment (PMID 35085231); review (PMID 30427276)
- Hdac9 (histone deacetylase 9): experiment (PMID 34030460)
- Ly6c1 (lymphocyte antigen 6 family member C1): experiment (PMID 33692491)
- Nr2f2 (nuclear receptor subfamily 2, group F, member 2): experiment (PMID 35021856, 35222420); review (PMID 30427276)
- Nrp2 (neuropilin 2): experiment (PMID 35021856); review (PMID 30427276)
- Prss23 (serine protease 23): experiment (PMID 34133923)
- Ptgs1 (prostaglandin-endoperoxide synthase 1): experiment (PMID 32059779, 34030460)
- Rgs5 (regulator of G-protein signaling 5): experiment (PMID 34030460)
- Selp (selectin, platelet): experiment (PMID 34030460)
- Slc2a1 (solute carrier family 2 (facilitated glucose transporter), member 1): experiment (PMID 32123081)
- Vwf (Von Willebrand factor): experiment (PMID 34133923)

Cell Ontology: CL:0000115
Papers: Single-Cell Transcriptome Atlas of Murine Endothelial Cells. Cell 2020 (PMID 32059779) | Sonoselective transfection of cerebral vasculature without blood-brain barrier disruption. Proceedings of the National Academy of Sciences of the United States of America 2020 (PMID 32123081) | Single-Cell RNA Sequencing Identifies Intra-Graft Population Heterogeneity in Acute Heart Allograft Rejection in Mouse. Frontiers in immunology 2022 (PMID 35222420) | Building and Regenerating the Lung Cell by Cell. Physiological reviews 2019 (PMID 30427276) | Integrated Single-Cell Atlas of Endothelial Cells of the Human Lung. Circulation 2021 (PMID 34030460) | Single-Cell Transcriptome Analysis Reveals Embryonic Endothelial Heterogeneity at Spatiotemporal Level and Multifunctions of MicroRNA-126 in Mice. Arteriosclerosis, thrombosis, and vascular biology 2022 (PMID 35021856) | Single-cell transcriptomic analysis of somatosensory neurons uncovers temporal development of neuropathic pain. Cell research 2021 (PMID 33692491) | Tumor vessel co-option probed by single-cell analysis. Cell reports 2021 (PMID 34133923)
